endocardial cell differentiation
Danio rerio, Gene Ontology annotations

The process in which a relatively unspecialized cell acquires the specialized structural and/or functional features of an endocardial cell. An endocardial cell is a specialized endothelial cell that makes up the endocardium portion of the heart. The endocardium is the innermost layer of tissue of the heart, and lines the heart chambers.

Identifier: GO:0060956
Parent terms: is a cardiac endothelial cell differentiation; part of endocardium development
Child terms with annotated genes: endocardial cell development (2)
Aspect: biological process
Evidence codes: IGI genetic interaction; IMP mutant phenotype

Genes annotated directly (5):
- fn1a (fibronectin 1a): acts upstream of or within, IMP PMID:22119054
- itga4 (integrin subunit alpha 4): acts upstream of or within, IGI with ZFIN:ZDB-GENO-220222-11 PMID:32628938
- shha (sonic hedgehog signaling molecule a): acts upstream of or within, IGI with ZFIN:ZDB-MRPHLNO-041129-1, ZFIN:ZDB-MRPHLNO-050204-6 PMID:22119054
- shhb (sonic hedgehog signaling molecule b): acts upstream of or within, IGI with ZFIN:ZDB-MRPHLNO-041129-1, ZFIN:ZDB-MRPHLNO-050204-6 PMID:22119054
- smo (smoothened, frizzled class receptor): acts upstream of or within, IMP PMID:22119054

Further genes annotated to more specific terms (2):
krit1, fbn3
